Organism: Homo sapiens
Source: Probes & Drugs

Targets (4):
- PDE4A (phosphodiesterase 4A): biochemical pActivity 6.94
- PDE4B (phosphodiesterase 4B): biochemical pActivity 6.94
- PDE4C (phosphodiesterase 4C): biochemical pActivity 6.94
- PDE4D (phosphodiesterase 4D): biochemical pActivity 6.94

Compound: MUFEMILAST
